Gene set: MP:0008869 anovulation
Species: Mus musculus
Database: Enrichr library MGI Mammalian Phenotype 2017
Set type: genes associated with a phenotype

Genes (17):
Afp Camk4 Cyp19a1 Cyp27b1 Ddr2 Esr1 Fshr Irs2 Kiss1 Kiss1r Lepr Nos3 Npc1 Pgr Sgpl1 Sirt1 Trp73
